Organism: Homo sapiens
Source: Probes & Drugs

Targets (12):
- HDAC1 (histone deacetylase 1): inhibitor; biochemical pActivity 8.52
- CYP3A4 (cytochrome P450 family 3 subfamily A member 4): biochemical pActivity 5.0
- HDAC11 (histone deacetylase 11): cellular pActivity 8.21
- HDAC5 (histone deacetylase 5): inhibitor; biochemical pActivity 6.7
- HDAC4 (histone deacetylase 4): cellular pActivity 8.21
- HDAC7 (histone deacetylase 7): cellular pActivity 8.21
- HDAC9 (histone deacetylase 9): cellular pActivity 8.21
- HDAC8 (histone deacetylase 8): cellular pActivity 8.21
- HDAC2 (histone deacetylase 2): inhibitor; biochemical pActivity 8.4
- HDAC3 (histone deacetylase 3): inhibitor; biochemical pActivity 8.15
- HDAC10 (histone deacetylase 10): cellular pActivity 8.21
- HDAC6 (histone deacetylase 6): inhibitor; biochemical pActivity 5.68

Compound: Nanatinostat
